butyryl-CoA dehydrogenase activity (GO:0004085)
Homo sapiens, miEAA, GO Annotations indirect mature

microRNAs (3):
- hsa-miR-26b-5p
- hsa-miR-484
- hsa-miR-92a-3p
